Organism: Rattus norvegicus
Source: Rat Genome Database disease ontology annotations
Evidence codes: ISO sequence orthology

Genes annotated directly (1):
- Smad2 (SMAD family member 2): ISO from OMIM; ISO from ClinVar PMID:25741868

Disease: CONGENITAL HEART DEFECTS, MULTIPLE TYPES, 8, WITH OR WITHOUT HETEROTAXY
This is a disease characterized by cardiac septal defects, double-outlet right ventricle, unbalanced complete atrioventricular canal, and valvular anomalies, as well as vascular anomalies including dextroposition of the great arteries, anomalous pulmonary venous return, and superior vena cava to left atrium defect.
Identifier: DOID:9004582
Synonyms: CHTD8; multiple types of congenital heart defects-8 with or without heterotaxy
Parent terms: is a Congenital Heart Defects, Multiple Types
